Morning glory disc anomaly ORPHA:35737
Homo sapiens, Enrichr library Orphanet Augmented 2021

Set type: genes associated with a disease
Resource: http://www.orphadata.org/

Genes (101):
- SH3GL2 (SH3 domain containing GRB2 like 2, endophilin A1)
- PAK5 (p21 (RAC1) activated kinase 5)
- TMEM151B (transmembrane protein 151B)
- ZDHHC22 (zDHHC palmitoyltransferase 22)
- POU3F3 (POU class 3 homeobox 3)
- EPHA5 (EPH receptor A5)
- SCRT1 (scratch family transcriptional repressor 1)
- ADGRB3 (adhesion G protein-coupled receptor B3)
- BRSK2 (BR serine/threonine kinase 2)
- ASTN1 (astrotactin 1)
- GRIA2 (glutamate ionotropic receptor AMPA type subunit 2)
- CELF3 (CUGBP Elav-like family member 3)
- PEX5L (peroxisomal biogenesis factor 5 like)
- STMN4 (stathmin 4)
- SOX1 (SRY-box transcription factor 1)
- GAD1 (glutamate decarboxylase 1)
- SLC35F1 (solute carrier family 35 member F1)
- FOXG1 (forkhead box G1)
- TAGLN3 (transgelin 3)
- SLC12A5 (solute carrier family 12 member 5)
- MMD2 (monocyte to macrophage differentiation associated 2)
- SNAP25 (synaptosome associated protein 25)
- ZCCHC12 (zinc finger CCHC-type containing 12)
- GAD2 (glutamate decarboxylase 2)
- TRIM9 (tripartite motif containing 9)
- POU3F2 (POU class 3 homeobox 2)
- KCNQ2 (potassium voltage-gated channel subfamily Q member 2)
- CCDC177 (coiled-coil domain containing 177)
- RGS8 (regulator of G protein signaling 8)
- SLITRK5 (SLIT and NTRK like family member 5)
- CRB1 (crumbs cell polarity complex component 1)
- REEP2 (receptor accessory protein 2)
- PURG (purine rich element binding protein G)
- NR2E1 (nuclear receptor subfamily 2 group E member 1)
- ELAVL3 (ELAV like RNA binding protein 3)
- CSPG5 (chondroitin sulfate proteoglycan 5)
- STXBP5L (syntaxin binding protein 5L)
- FMN2 (formin 2)
- FSTL5 (follistatin like 5)
- PHYHIPL (phytanoyl-CoA 2-hydroxylase interacting protein like)
- NCAN (neurocan)
- BARHL2 (BarH like homeobox 2)
- HPCA (hippocalcin)
- ADGRA1 (adhesion G protein-coupled receptor A1)
- SMIM45 (small integral membrane protein 45)
- SYP (synaptophysin)
- ZIC2 (Zic family zinc finger 2)
- PREPL (prolyl endopeptidase like)
- ACTL6B (actin like 6B)
- NSG2 (neuronal vesicle trafficking associated 2)
- DOCK3 (dedicator of cytokinesis 3)
- GALNT13 (polypeptide N-acetylgalactosaminyltransferase 13)
- PSD2 (pleckstrin and Sec7 domain containing 2)
- RFX4 (regulatory factor X4)
- WDR17 (WD repeat domain 17)
- ATP2B3 (ATPase plasma membrane Ca2+ transporting 3)
- PPM1E (protein phosphatase, Mg2+/Mn2+ dependent 1E)
- KCNIP4 (potassium voltage-gated channel interacting protein 4)
- CDK5R2 (cyclin dependent kinase 5 regulatory subunit 2)
- MAPK8IP2 (mitogen-activated protein kinase 8 interacting protein 2)
- CELF4 (CUGBP Elav-like family member 4)
- DPYSL5 (dihydropyrimidinase like 5)
- MTMR7 (myotubularin related protein 7)
- CDH22 (cadherin 22)
- VWA5B2 (von Willebrand factor A domain containing 5B2)
- KIF3A (kinesin family member 3A)
- SHISA7 (shisa family member 7)
- CPLX2 (complexin 2)
- FZD3 (frizzled class receptor 3)
- CELF5 (CUGBP Elav-like family member 5)
- SULT4A1 (sulfotransferase family 4A member 1)
- APLP1 (amyloid beta precursor like protein 1)
- TMEM145 (transmembrane protein 145)
- KCNC1 (potassium voltage-gated channel subfamily C member 1)
- ADAM22 (ADAM metallopeptidase domain 22)
- TMEM196 (transmembrane protein 196)
- SLITRK1 (SLIT and NTRK like family member 1)
- KCNB2 (potassium voltage-gated channel subfamily B member 2)
- GRIA4 (glutamate ionotropic receptor AMPA type subunit 4)
- MYT1 (myelin transcription factor 1)
- NOL4 (nucleolar protein 4)
- ZNF536 (zinc finger protein 536)
- ST8SIA3 (ST8 alpha-N-acetyl-neuraminide alpha-2,8-sialyltransferase 3)
- KIF5A (kinesin family member 5A)
- MAST1 (microtubule associated serine/threonine kinase 1)
- MAPK4 (mitogen-activated protein kinase 4)
- ASPNAT (aspartate N-acetyltransferase)
- PAX6 (paired box 6)
- LRRC7 (leucine rich repeat containing 7)
- SLC17A6 (solute carrier family 17 member 6)
- CLVS2 (clavesin 2)
- MAPT (microtubule associated protein tau)
- CAMKV (CaM kinase like vesicle associated)
- AMER2 (APC membrane recruitment protein 2)
- PNMA2 (PNMA family member 2)
- INA (internexin neuronal intermediate filament protein alpha)
- BSN (bassoon presynaptic cytomatrix protein)
- FAXC (failed axon connections homolog, metaxin like GST domain containing)
- TRIM67 (tripartite motif containing 67)
- SNAP91 (synaptosome associated protein 91)
- SEPTIN3 (septin 3)
